Organism: Canis lupus familiaris
Source: Gene Ontology annotations
Aspect: biological process
Evidence codes: IEA electronic annotation

Genes annotated directly (1):
- JAG2 (jagged canonical Notch ligand 2): involved in, IEA

GO term: auditory receptor cell fate commitment
The process in which the cellular identity of auditory hair cells is acquired and determined.
Identifier: GO:0009912
Synonyms: auditory hair cell fate commitment
Parent terms: is a inner ear receptor cell fate commitment; part of inner ear auditory receptor cell differentiation
